Organism: Homo sapiens
Source: Harmonizome dataset Roadmap Epigenomics Histone Modification Site Profiles (part 1 of 2)
Set type: histone modification site profile
Association: gene-histone modification site profile associations by modification of histone near gene in cell or tissue
Measurement: histone DNA-binding by ChIP-seq

Genes (4583):
PLPP1, NUS1, MIGA1, MAPK12, WDR55, PYCR3, ATG3, LPAR1, LRIG2, H2BC8, SAPCD2, OGFOD3, BRCA2, DNPH1, ZNFX1, H1-10, SP140L, PEX39, PSMD14, KTN1-AS1, PNPLA3, SLC35D4, CREM, PEX3, EFCAB10,
LOC389705, MAP2K5, DPY19L4, AMMECR1L, CFLAR-AS1, ZNF471, MAX, HDGFL3, ZNF345, UCHL3, MED23, STEAP3, COL25A1, COQ8B, PPP2R5A, PCBP1-AS1, ATP8A2, ATP8B1, SEPTIN11, ZFP37, APLF, FERRY3, MRPS14, EIF2B2, MIR1260B,
FAM86DP, PTPRM, RPL36AL, LOC100287846, MTERF4, KBTBD8, ZFP90, DPP4, GPR162, APCDD1L, CFAP53, PTPN12, PTGER2, NIPSNAP3A, DUSP10, IRF2, FOXN3, ITCH, RABL2A, ESCO1, CTBS, TMEM132E, KYAT3, CNTLN, ACTC1,
MTMR1, NALF1, INTS10, TSPAN13, SLMAP, CHCHD7, SLC35F3, SNORA7B, TSNAX, ZSCAN32, NT5C3B, SLC2A13, CNOT6L, TMEM167B, CCDC124, SGIP1, MESP2, ZNF684, TTPA, SNRPN, MET, PLPP2, RPP38, PIGK, RELN,
ZBTB44, ZNHIT6, KIRREL3, SH3BGR, MOSPD2, RSL1D1, ZFAND4, RAP2B, DMAC2L, ATP9A, GYPC, ENTREP2, NMNAT1, EXOC1, TCF12, RNF169, SSH2, MIR665, RPUSD4, DSN1, LOC554223, POC5, TPH2, NRG3, PITPNB,
JDP2, OSMR, OLFML2A, PCSK7, HTR2A, LOC643923, WDR7, ALDH6A1, CAPRIN2, NOL7, PDZD11, TCP1, GCC2, CAMK2D, CETN3, RNF103-CHMP3, FOXRED2, SAMD9, LINC03042, ZCCHC10, SLC8B1, HMGCL, FAM241A, EMC4, SH3YL1,
PLD1, DET1, XDH, MRPL58, TRNT1, FN1, NT5DC3, ZNF726, GEMIN4, MEIS2, CLDN3, PRTFDC1, ARL4A, MESTIT1, CACNA2D1, UTP3, PIM2, C1orf53, SANBR, GSTT1, FBXO32, CEP19, NEIL3, TMEM62, CLASP1,
RIPK2, LHFPL2, RHOBTB1, PDCD6IP, FNDC4, TFF3, AK5, PAXBP1, MON1B, SLC37A2, RABEPK, CFAP43, ITGB8, CLCN4, EEF1DP3, CTSC, PRIM2, LRFN2, FLII, NSRP1, ZNF85, SLC4A11, ADAM19, SEC11A, SNRPE,
CBX2, LOC100507250, ARSJ, STOM, GUSBP4, IAH1, IDH3A, GCFC2, RASL11B, MIR3944, TARBP1, IFT57, PRDX4, MFNG, ADCK1, R3HDM1, MTX1, PPP2R3C, KLHDC7A, RBM45, LOC151484, POLR2J4, MIR718, STX8, CFAP126,
ATXN3, BCRP2, DNAH6, GUCY1B1, ZFAS1, MIR4784, ZNF140, CLPTM1L, ZNF212, PTRHD1, RABL2B, FGF20, FLT3LG, GLI3, IL17D, ERCC8, ID4, URB1, NDUFAF8, DEPDC1B, RPL35A, SUGP2, VMAC, PLCB1, TNFSF13B,
RBBP7, TMEM171, NUDT19, DPY19L2, EGR1, RGS22, PRPF8, AKR7L, GMDS, CAMTA1, BNIP2, ALYREF, MBOAT7, ZNF488, IQCB1, CCNE1, CD24, PPP1R13B, RALA, CCT4, CHTF8, MPP7, DHDH, CHMP3, STRBP,
ARFIP1, NRSN1, TTC28-AS1, CENPC, ATRX, CFAP97, URGCP, TRMT13, CARNS1, CHFR, KLHL34, UBE2L6, KBTBD3, RHOG, IMPA1, ZNF300P1, PGD, AFG2A, RAB3GAP2, ZNF284, AHSA1, NAA38, PDE3A, ZFP91-CNTF, ZNF708,
ABCC1, TJAP1, TMEM255B, APOC1, ANO8, MIR4690, GLA, GLOD5, LEPR, FOSL1, SNX32, MICAL2, CADM2, CCDC57, SWT1, CCZ1, AHCY, USP48, GAD1, CA11, HMCES, DKK4, ZNF169, HES7, CDIN1,
THSD1P1, SLC1A1, ABCD4, SNORD30, FTSJ1, DPY30, ANKRD28, AZIN1, CA8, COA1, AOPEP, SNORD58B, CHIC1, HEATR5A, EIF6, ZNF790, LGALS3, OGDHL, SORCS1, ADRB1, CYCS, MOAP1, AKAP10, PEX11G, RNF170,
MSMO1, DMAC1, HLA-L, KIF17, TST, SPTY2D1, COTL1, INIP, RANGAP1, PRDM10, CASKIN1, TBC1D22B, F3, C1GALT1C1, EGOT, METAP1D, ZNF43, PYCR1, RNF207, ZBBX, NOLC1, ZBTB40, RABGEF1, TMEM14A, TRABD,
GSTCD, MRPL15, ANKIB1, HIGD2B, SGO2, SYNGR1, GTF2F2, DUSP23, CYB5B, H2AC19, LOC100130950, NUDT21, LIN9, VEZT, FCF1, SLC38A9, RBM18, DLL1, TIGD4, ZNF561, NUDT2, ETV7, PLCB4, SGTB, UXS1,
SCARNA2, ST7, GEMIN6, JPT1, NCOR1, HSPB2-C11orf52, MGC45800, VWDE, TOGARAM1, HAR1B, IFT52, UBA3, PLPP7, NAGA, LOC257396, NUP107, BUB1B, RNF224, ERICH1, FGD4, NDUFB3, CTSO, ADAMTS16, PLEKHA8P1, ZC3HC1,
MRGPRE, SEMA6C, LYSMD4, CDC37L1, MIR423, ATPAF2, CDK11A, MAP6D1, CABYR, RAD1, MANSC1, NACAD, NARS2, CDK18, TNFRSF18, RAB3IL1, NOTCH1, SLC39A8, VPS13B, PMPCB, LOXL1, MPI, CCS, ART5, GUCY1A2,
RACGAP1, ISG15, C2CD4D, PREP, HDAC1, VAMP7, FBXO40, ZNF71, VASH2, ANKRA2, GABRA2, VAMP4, MRPL13, SPATA7, ARK2C, SETD5, WDR33, SYNCRIP, PEG10, ECD, SYF2, ZFP28, ZNF133, GUSB, SELENOP,
NDUFA2, PLEKHO2, SLC27A6, ATP10D, ZNF816, UBQLN4, SEPTIN7P9, SHISAL2A, STRIP2, XPO6, PIGB, AGO2, CAPN13, B3GAT2, ZNF138, FBXO28, ZSCAN12, TRMT11, CPNE8, CDH18, KTN1, PEX6, GINS3, KRABD1, RPS2P32,
PRKAA2, TMEM168, RUNX2, ELP2, ENPP5, LOC339529, PHKA2, KCNJ4, GMNC, ESYT2, UFL1, CELF4, DCP1B, RPF1, LAMA3, SLCO4A1, BBS12, SLC9A6, XKR4, GALNTL6, AP5S1, TAF7, NAE1, ABRAXAS2, CCNP,
MSS51, MAP3K1, UBN2, CKAP2L, RCAN1, RAB23, EAF2, CCNT2, PLXNC1, PFDN1, MORN2, SNX8, ZNF229, TLDC2, VPS54, LOC220729, ZNF571, STK17B, SOCS4, PAN3, CDKN3, LOC100507053, MID1IP1, ADH5, ARHGAP5-AS1,
DHX29, ZNF619, PTPN14, POU3F2, A1CF, SRM, TMEM60, PRSS50, COX20, CXCL3, GSPT2, ASCC2, ARMC2, KIAA0319L, MIR4767, NOL11, ZDHHC16, DNAI1, KCTD10, ZNF565, SRD5A3, NDFIP2, PGAP3, IL10RA, LRRN2,
STX4, BRMS1L, HS3ST1, UGGT2, KIRREL2, SHMT1, POLR2M, TRAIP, POLR1A, SEMA6A, FAM86EP, TMEM132A, MOGAT1, PITX3, TSN, ZNF250, SORBS3, FNBP4, DUSP12, MPST, RELCH, CAPN5, FAM220A, NSUN3, MIR1185-1,
GOT2, STAR, ABCD3, TRIM32, C8orf48, ZBTB20, GOLM2, SCFD1, MYLK-AS1, FBXL19, MAPKAPK5-AS1, ZNF76, HSD17B11, DNM3, NPRL3, TLCD4-RWDD3, TBX3, LARP1B, TACO1, AKIP1, UBASH3B, WWTR1-AS1, CCDC40, SLC24A3, RRN3,
ZWINT, TTLL7, PRDM2, TMEM42, CENPE, BLTP3B, ECE2, TLR2, GPC2, EXO1, ITFG1, RBSN, FAM162B, CENPK, ADAMTS6, SAMD5, TRIM37, COPG2, RPS6KA6, PMS2P4, LOC440434, RPIA, ZNF527, RUNDC3B, DDX60L,
SMYD3, TEKT1, BICDL1, C17orf107, ACAD11, TLE1, XRN2, ANXA7, MIR375, L3MBTL1, CRYZ, IFT54, STK24, UQCC1, TBC1D1, ABLIM2, C22orf23, LOC643542, U2SURP, ZNF341, ATP5PF, AMER1, PRORSD1P, CAPG, ZNF546,
SLC25A43, LOC375196, BCL2L12, FMOD, CFAP157, TRAPPC2L, CHRAC1, DUS4L, NLRP14, PRPS2, MITD1, ROPN1L, CPLANE2, SMARCD3, NCAPH2, NAPEPLD, SLC35A3, SEC61A1, ZNF148, NIFK, LRRC8C-DT, PON2, MUC13, CCDC144BP, PPP1R42,
SOWAHC, TMEM243, JAK3, SRFBP1, FIZ1, VAMP2, ZNF568, KLHDC1, PDCD6, CTH, TRMT1L, PSENEN, UCP1, FAM149B1, MFSD2A, MIR4787, RAB39A, MIS18A, GFM1, AREL1, NOAZFP, ZNF786, CASC2, USH1G, HERC3,
ARHGAP42, TMEM140, ELP3, PPM1B, EMC7, NUDT9, AS3MT, MIR595, ZC3H6, HDIP1, AP5M1, SLC60A2, ZNF639, RNF157, BMPER, ABHD8, C2orf15, PTPRH, DPYSL5, BANK1, EIF2AK2, VILL, ZNF697, PIDD1, CDS2,
MFSD8, BATF3, VCF2, MSRB3, H2BC5, EPS15, IPMK, ELAVL4, SEC61B, SCRN3, BBS7, MIR3184, GCA, LRRC4C, MCHR2, AK9, RNF121, ZFAND3, PRELID2, ELP4, SLC29A2, PCNA, ACAT2, TMTC3, ABCD2,
JPH1, ZNF37BP, HACD2, ENPP1, PIK3R3, MARCHF6, TIPE2, DMC1, BCKDHB, ZNF667, CHSY1, C6orf132, SHMT2, MISO1, LRRC46, SEPTIN9, RIBC1, ACBD4, EPB41L4A, GGT1, LOC441666, CA5B, FMO5, HMGCLL1, EGR3,
KCNH1, RPRM, TMOD2, HPRT1, WWC2-AS2, ABCB7, HYKK, ELL3, SEC16B, CASP4, AARD, PLEKHH2, KCNJ3, ATG12, TBCEL, MBLAC1, EID3, ZNF382, CCDC117, PHTF1, MIR4754, RNLS, LIPA, GAB1, PGAP1,
RPS26, SMIM20, ARHGEF18, ZNF829, MMGT1, RUSC2, P4HA3, ZNF721, SLC22A5, GLRA3, PNRC2, PHIP, UBR7, MICU3, D2HGDH, COA5, PRR34, MTNR1A, ZNF808, LYSMD2, DCAKD, CT62, MSTO2P, CCNH, ZNF765,
YARS2, FAM222B, UCHL5, PIP4P2, ARHGAP5, IGFBP3, ZNF75A, SUZ12P1, DDX49, FUBP1, MAGI2, SASS6, SYNPO2, MED7, DRAM1, ZNF701, CNPY4, TMEM220, ZNF260, GPRIN2, ZMYND15, NDUFB5, ALDH9A1, MRPL30, SPOPL,
SEPTIN10, LRRC2, ALG10, ZSCAN31, EPHX4, NT5C1A, FHOD3, LOC100289361, AGL, DSCR9, RAB3A, ZNF781, ACP6, KRABD3, AP4B1, ESRP1, GNA12, XKR9, SNORD71, IKBKG, OS9, TYW3, MTMR11, ZRSR2, NICOL1,
RPL23AP7, SNORA71E, MTBP, MYO1D, ST6GALNAC5, MSTO1, FRMPD1, ZSWIM1, FSTL5, ATP23, CCDC180, CDK1, KCNMB2, SUCLA2, GMFB, C10orf67, RANBP10, ANKRD17, CSNK2A2, SPIN2B, GNB4, RASSF3, METTL17, CCDC9, IFT56,
CADPS2, RIC8B, DPH6, SMG7-AS1, H4C1, ART4, TIPARP-AS1, HLTF, NEDD4, SARM1, SPATA4, ORMDL1, STX16, IGF2R, ABR, DDX59, DDX11, SCAND1, UBE4B, BDH1, SNX2, KIF18B, ACYP1, ZNF584, RNF144A,
CKS2, SEMA4B, REEP2, ALDH3A2, UST, FSBP, TSEN34, ERBB3, SPRED1, FLNC, CEP290, CALB1, ARMC10, HEXA, UACA, SEH1L, ZDHHC15, EXOC5, CCDC175, TNFAIP3, ASB8, CEP57L1, ZNF70, EEF1D, GPRC5B,
PSEN1, RBBP8, PPHLN1, KCNE4, EEF1E1, GAREM1, NR2C1, BRD7, PLBD1, ATP11A, TMEM123, CLHC1, RICTOR, ACHE, DCLRE1B, ALKBH3, ZNF845, ICAM1, GTF2H2C_2, MRPS35, SLC10A3, TMEM117, STK32A, FAM161A, GON7,
KLHL27, BOLA1, FAM133B, ZNF677, WNT5A, CDKN2B, CCDC183, WDR18, ADAMTS1, PAQR5, SLC35F1, SERBP1, ZC4H2, TYRO3, SPRYD7, PSMD5, ZNF418, SAMD12-AS1, DPF3, FBXW11, RASSF10, NLN, FANCF, TSTD2, RUVBL2,
VSNL1, ATCAY, SYT9, NUDT15, GPR6, BLOC1S6, MYL12A, AFG3L1P, DRC5, MAP7D1, C11orf91, KLHL5, DNAAF4-CCPG1, TXN2, LLGL1, ABHD18, RASGRF1, PDE1B, RIPOR2, SPICE1, KIAA1586, MIXL1, ZNF833P, ZNF749, MCUB,
RARRES1, TEC, DSCC1, TRPC6, TADA1, CDK19, KCNC3, CENPU, NAMPT, PLPPR1, ATAD1, ZNF670, NUDT3, FMN1, CHD8, TPK1, GRK3, PGGT1B, HADHA, DIPK2A, HYDIN, TNFRSF6B, PDZD9, SNORD50A, RFX7,
WDR35, ERBB2, RAD9A, GANC, PTN, TTC27, RPS6KC1, PARG, DRC7, GPR137, SETD2, NUBPL, PRR5-ARHGAP8, PEX19, SLC25A16, XRCC6, COMMD3-BMI1, MT3, LRRTM2, PYGB, MBTPS1, WDTC1, ZNF880, ADAMTS3, HYCC2,
HAUS2, YAF2, SNORA7A, PGAP6, AIG1, NUP62CL, FAM181B, UBE2E2, ULK4, DHRS11, ACCS, CHEK2, ANKRD31, EMBP1, SNRPD1, ZFY, IDUA, BSN-DT, LIF, MIA2, MTMR9, FARP1, AGT, ARHGEF16, CRIP3,
ZNF331, CREBBP, NKRF, NAPB, GINS2, C11orf71, CCDC17, LRFN3, TSNAXIP1, SNORA44, DISP1, PPP3CA, CCDC82, ABCC3, OPLAH, DDX31, DRG1, ABCE1, UBR4, BAG1, TERF1, TIMELESS, ERVMER34-1, NWD1, H4C8,
DPY19L2P4, SYNJ2BP-COX16, UAP1, ARL6, PPP3R1, FAM66C, ZSWIM7, PPP2R5E, CEP44, TIMM17B, SMPDL3B, FLJ33534, DOCK11, ATG13, PTGFR, CDC123, TRIP11, TXLNGY, ACVR2A, KLLN, POM121C, ANLN, TRMT10B, TLCD2, NOTCH2,
KL, NDUFA3, CHMP2B, SLC17A6, FBXO45, CNKSR2, RRP7BP, ADORA2A-AS1, EME2, TMEM231, SORD, MLLT3, RBMX2, ZNF628, ABHD6, SDHAP2, MMRN1, PCBP1, TUG1, MAPKAPK3, EPM2A, MBLAC2, RBM27, NEDD1, LOC100506469,
FAM78B, DNAH3, PFKP, SDHAF4, ZNF670-ZNF695, TBC1D7, FPGT-TNNI3K, VMA21, ADPRM, PACSIN3, IFNAR1, PPIF, ZNF610, TRIM23, BCAP31, GNG3, ARL8A, CYB5D1, COG7, DYNLRB2, PLEKHO1, NAIF1, RFT1, ASB7, HS2ST1,
SNORA28, APIP, POLI, LRRTM1, INTS9, KCNMA1, CLNS1A, KANSL1L, MGC72080, ANKS3, LNX1, RNPC3, BBS4, P2RX4, EEF1B2, PITPNM3, TNK1, EMC8, OTULIN, ARL3, ADGB, TRABD2A, PCMTD1, TGIF2, RIC1,
RBP7, RELL1, KIZ, CCT5, ADAM22, MIR199A1, GSTM5, MRPL46, SETMAR, FER1L5, COPE, FBXL13, LOC100287944, NFU1, TSPYL5, SUZ12, WDSUB1, NOVA1, ING3, CIRSR, OPHN1, NDUFA1, TNFAIP8L2-SCNM1, IFI30, RIT1,
C1QTNF2, LOC554206, OPTN, IFT70A, UBE2T, GPER1, ELMO3, MUTYH, MFAP3L, ZNF875, SNORD58A, ANKRD33, ZSWIM6, DAPL1, PGBD1, MCOLN3, CHRNA7, MYOF, C4orf36, AGBL4, FRMD3, SYNGR3, USP25, RIGI, CFAP70,
IQCC, VTA1, KIF3B, MIR4792, HSPA14, HYAL2, ERCC6, IRF5, HEXD, FYB2, BPNT1, ST6GAL1, STEAP1B, DLD, PEPD, HBS1L, CAT, SDR42E1, SIL1, PRPF40B, PABPC4L, UBL5, CD302, HSDL1, NHLRC1,
DOCK3, ZNF10, GPR155, MUC20, EMB, TRMT10C, PIGZ, FBXO11, CD58, BAALC-AS2, SACS, FIBP, CRADD, RBM42, PRKCD, RAB35, JCAD, CASK, SLC25A35, TEX9, SLC25A21, SMIM15, RBP4, TOMM40, TTLL1,
RFX1, TNKS2, F10, DSEL, IFT74, DISC1, THAP10, LOC100506746, EPOP, PYCARD, POLR2F, KIAA0825, BTAF1, TRMT5, IL2RA, CTNS, TASP1, AP3M1, TEDC2, LIG3, DUSP18, DNMT3A, H2BC6, ZCRB1, NEK3,
ZNF263, PSTK, ZNF491, GLIPR1, ZNF577, SEMA3F, AMD1, BOD1L1, MTRF1L, GOPC, TOR3A, CTSL, SLC6A20, SNRNP25, TMX2-CTNND1, KCNT2, MATCAP2, FCHO2, SAP30BP, SNORA6, ELAPOR1, TPMT, HMGN4, ZFP2, EIF2B3,
TGM2, CIBAR1, PRPF40A, NOP16, ETNK2, DRC1, EBPL, OAF, STT3A, HARBI1, LINC02908, LRRIQ1, ZYX, POLR3H, RBM15, GFPT1, TLCD5, ZBTB18, LRCH3, NEMP2, CYP20A1, ARPC4, TCEAL9, SPEG, CARINH,
ZMYM2, TMEM97, EFHD1, HEYL, MTHFD2L, ZNF69, OSBPL5, BAG2, AARSD1, RPAP2, LOC153684, TTBK2, CCDC62, LOC100134368, ADAMTS18, TMEM63A, TXNDC16, RAB5B, HCRTR1, VLDLR, MOCS1, ATP1B3, CTSH, CS, RSPH3,
DEGS1, RNF19A, LANCL1, OLFML2B, ZNHIT1, ARRDC1-AS1, SERAC1, TMPRSS12, POMZP3, MVB12A, SOS2, DESI1, RALBP1, TMEM219, PTCH2, KPTN, ADD1, GPAM, HSD17B7P2, CHRNB2, CFAP210, ZKSCAN8, NDUFA6, ESD, ZNF184,
SMG6, ZC2HC1C, ERMN, NCAPH, CDH3, ARHGAP1, ZKSCAN2, ZNF528, ARHGDIG, MRPL47, MYG1, STXBP5L, DIMT1, GMEB1, NFATC3, CDC73, PDP1, NEAT1, DPM3, PITPNM1, FKTN, CDC42BPB, B3GAT1, PCDH7, STMP1,
FANCM, TLNRD1, OGDH, ZNF214, ASPNAT, RPA1, GABRA5, PTCHD4, PLD3, FAM135B, RSL24D1, MFSD11, NET1, MED12, CATIP, AGBL5, ZNF180, IMPACT, NCDN, IDI1, PIAS3, NETO2, PC, ZNF813, MSH2,
HLF, PTCD3, SNRNP200, CNTN5, SIRAL1, PSME4, GYS1, OPN3, PACC1, EVA1B, BARX2, CADM4, RASGEF1C, FADS3, MIR301B, SNORD105, VPS4A, CELSR2, RO60, MINAR1, TASOR, N4BP2, SMIM10L2B, DNAJA2, NECAB3,
ANKRD45, LRGUK, LOC727710, FAM131B, MED14, MAP4K3, LINC00467, UBE2G1, DDX51, IFI27L2, ACTR6, HMGN2, KCTD7, NRP2, ZGPAT, ANOS1, VPS4B, ACTB, MIR4523, RBM7, ARHGAP23, TMEM237, CD109, HAUS4, TMEM203,
INVS, PPP3CB, MTMR10, ATP6V0E1, RNASET2, SLC30A1, DACT3, PPP1R2, TMED8, ASIC2, ASCL1, TBC1D4, MOSPD1, MINDY4, TSACC, SLC31A2, SERINC5, CCNG2, PGM1, LOC728392, RYR2, PMEL, HMGXB4, NUDT11, BEX4,
IQGAP2, ECRG4, UTP14A, RNF141, ZNF573, IRAG1-AS1, ADAMTSL1, WNT9B, WASHC2A, SCN4B, H4C3, HIGD2A, RSRC1, ECI2, ERC2, KIF23, STARD4, RPS5, LRRK2, PLK4, MAOA, MED6, ITGA10, ME2, SLC10A7,
CDC7, STXBP6, RB1CC1, SMU1, LINC00685, RFC3, SSTR3, POP1, MTUS1, MANBA, IL5RA, RP2, SPATS1, ZNF83, ERG28, LY6E, GBGT1, CENPBD1P, CHST6, WDR86, TMPPE, PMS1, GBE1, AHCYL2, WIPF3,
NINL, FAM162A, SOAT1, WDR3, ZNF783, HMCN1, TTLL4, TMEM184C, CETN4P, MTCL3, HDAC9, WASHC2C, CFAP161, VOPP1, PLA2G4A, C3orf80, MRPS6, GLDC, TWSG1, ABRAXAS1, ATP7B, NDUFA13, ATP9B, ADPRH, FZD7,
SBDSP1, PPM1M, HELZ2, PPWD1, MYOM3, PDK3, SUGT1P1, RASGRP1, ADAMTS12, POP4, DCLK1, ADNP, METTL21A, RBM24, DNAI3, RINL, ANKFY1, BLOC1S5, ARHGEF3, PRKRIP1, TLR3, KCNS3, NR2C2, ACOT9, LURAP1,
CPQ, SIKE1, CFAP300, VRK2, EPSTI1, VTI1A, LRCH2, APTX, ABCC4, CCDC150, ATG14, APLP2, ZNF564, TNFSF10, ANAPC1, BST1, EIF2AK3, MLPH, TTI1, PEMT, TSPAN17, ZSWIM5, SLC40A1, PRRG4, TIGD7,
MARK4, RAB15, ZNF112, RND2, ETAA1, SLC25A23, SLC9A7P1, CEP43, PLEKHD1, SLC51B, THG1L, DHCR7, EMC2, KBTBD7, EZH2, FABP5, CCDC47, USO1, ST7L, BIRC3, PCED1A, CDK11B, PIGX, ZNF41, TGFBR2,
WASF3, GCSH, HTR7, TLL1, FAM124A, TSPAN3, TOMM70, MPZL3, CMSS1, DNAAF9, ARHGAP26, TIPIN, MTG2, AGPAT1, ITGB3, RPL10A, COMMD1, BDKRB2, C8orf33, ORC3, CCDC59, FJX1, NEURL1, MIR125A, ACSL6,
DCPS, NAA25, MLH3, STEAP2, RAB11FIP2, TRIM21, FAM76A, INPP5K, SAMM50, SLC25A12, PEX13, SNW1, MYO1B, SMO, RNF26, NAP1L3, CACNA1A, ZNF285, PRRG1, CFL1P1, JMJD1C, HMBOX1, SLC5A3, ALDH4A1, IPO9,
CTSV, CTDP1, FIRRM, DOCK6, EXOSC9, SLC25A39, DIRC3, CHM, INAFM1, BMP6, JAK1, ENPEP, NBR1, INTS8, TIGAR, CHRNB4, ZNF410, CCKAR, SDAD1, EIF3K, CSRP2, SKA2, ISYNA1, SPAG16, USP51,
INGX, MBOAT1, STAM, PAOX, THNSL2, RAD51D, NGLY1, NCAPG2, ADGRA3, PLAAT1, SHROOM4, HIF1AN, HINFP, RASA1, BCKDHA, TNFRSF11B, MCM5, RBMS2, H2AC15, BMAL2, MIR152, HEG1, COQ3, METAP1, DAAM2,
SEMA7A, COPS2, CFAP61, PGM3, NDEL1, TMEM132D, ASPM, AXDND1, ALDH5A1, MRPL45P2, GAPVD1, TFIP11, CPLANE1, CAB39L, ZC3H18, PDE4B, LYN, TMEM267, ABCG4, G2E3, EIF1AD, TTC7A, C2orf42, SPAG5-AS1, SLC31A1,
OXSM, PTGS2, UCN2, NAP1L2, DRD2, KNOP1, CCDC38, PASK, IL20RA, CLSTN2, AP4E1, CA12, DNAJC13, CHPT1, PRDM10-DT, ZNF782, VPS16, XPNPEP1, RPAP1, ZDHHC21, CCNI, CEP350, SVOP, ZFP69, ZNF442,
ULK2, LOC652276, GPR176, WNK3, PRKCA, ZNF426, SULT4A1, IRAK1BP1, ZNF468, ZNF7, PHKB, RIC3, DYDC1, JAZF1, MTRF1, SLC38A11, TNFSF9, MYSM1, AP3M2, DHTKD1, NPL, PDGFC, ELMOD2, EXPH5, ZSCAN21,
MANEA, FAM151B, ZDHHC17, CHST11, AFDN, HDHD2, MMP15, AGPAT5, CHAC1, IGSF9B, ERGIC2, DENND2B, PRTG, PALS1, NRBP2, ZDHHC2, ABL1, DNAH12, RNF186, DDX52, MED30, PTPRD, SLC7A11, AKR1B1, GSTA4,
POGLUT3, DYNC2I1, CHMP5, CARD10, ORC2, INKA1, FLVCR1, BNIP3L, PCDH8, IDNK, SVBP, INPP4B, RPP40, KIF15, TMEM200B, CALB2, ZBTB8B, TNR, GLRB, SPEF2, RABEP2, MIR2861, INTS6, UQCRQ, YWHAG,
E2F5, CWF19L2, RAB31, TPX2, ZNF485, EIF2D, TSPAN4, STXBP5, SNORA26, NUDCD2, CTSF, DNAI7, RHEBL1, DIRAS3, BICD1, SESTD1, RXFP3, VWA8, TAF4B, CH25H, LOC728819, ASPHD1, KHDRBS2, UVRAG, CFAP95,
STAT3, TMEM67, SNORD2, SETBP1, FGFBP3, LOC441242, SSB, POC1A, C17orf75, FSCN1, FAM47E-STBD1, ZNF623, FRYL, SCRT1, CLCN5, DCAF4, YBX1, ATF2, RBM33, ABCB4, LOC100126784, TEKT4P2, MTNR1B, GALNT10, MITF,
DLAT, ZFAT, KRABD4, PEX5, ANKRD16, SNORA17A, ANKRD36B, H1-2, MTFR1, FLVCR2, LOC100134868, SLC38A6, ZNF174, GTPBP3, LSR, ZNF254, CLTCL1, PLAG1, LRP4, SLC26A2, TRIM52, EPG5, TMEM184A, C3orf52, LETMD1,
DPM1, TRIB3, SDHAP3, CDH23, FRMPD4, RGS7BP, PAICS, LRRFIP2, EP400P1, APOOL, PRKCI, PHF6, ZNF470, GPS1, PYROXD2, HAGHL, RNF216P1, MIR193A, RIMOC1, CARNMT1, ANGPT1, RGS2, RAI14, COPB1, BORCS7,
ZNF669, APOBEC3C, MRPL1, STRN3, ADAMTSL4, ANO6, CYB5R5, WARS1, TCF24, PHLDA3, LYSET, FUCA2, EFEMP2, RBM34, MAGEL2, RASGRF2, KDM1B, SH3KBP1, CCDC7, CFAP141, ST13, ZNF396, TTC32, SLC6A4, INTS12,
SEMA6D, MIR3150B, KREMEN1, CAMKV, ZNF519, ANKRD19P, YIPF4, FXYD3, CAMK1D, RPL7, YIPF2, C1orf52, C17orf100, EOGT, CASP12, SPIN3, MIER1, SLC25A1, RPL30, NUP50, IFT70B, GLMP, MKKS, LOC100131347, PRR29,
LTBP2, CMPK2, HERC1, FHIP1A, BRCA1, PDLIM3, TRIAP1, SLC12A4, PARP16, CDKN1B, CCDC138, RIC8A, ANKRD44, UBE2W, LOC100288974, GLT8D2, ZNF823, APBA3, POLB, NDUFB2, ACTR10, MRPS24, RDX, RAVER1, LOC200726,
MTHFD1L, SULT1A1, OSBPL1A, TMEM139, WWC2, PARVA, NMT1, C14orf93, KCNF1, RAB28, EFHC1, TMEM266, PLEKHH1, ZW10, CDT1, C1orf56, SLX9, IL7, DMXL1, DUSP4, ATP5PB, TAOK1, GALNT13, TFAP2E, ALK,
ULBP1, NRIP2, KCNK12, EML1, CEP72, SOD2, EFCAB13, ZNF239, FAM184B, DMAC2, C1QTNF1, AIFM2, SCAF11, FHIP2B, HEBP1, ZNF225, TMCO4, SLC39A6, TLL2, KIAA1143, ACAT1, NATD1, AGO3, TNNC1, TMEM74,
TUBD1, C1orf174, BTN3A3, LOC155060, PLOD3, FLI1, TAF1A, SHC2, JHY, NMB, AUTS2, SYT1, COPB2, CCDC136, ERN1, CAMK4, TGFBI, TSPAN19, USP8, LIPT1, MED18, IKBKB, CFAP221, UBXN8, AIRIM,
LMBR1, BICC1, C1QTNF6, OSTC, ODAD2, CCDC89, SLC20A2, MYCNOS, SF3B5, MAP7, NUFIP1, KLF12, DCBLD2, RHOQ, OBI1, FBXO2, KRT222, CYYR1, DZIP1L, MIR4323, TBCK, ADAM9, SUSD1, MIR4774, TIMMDC1,
MIR596, MLF1, PLA2R1, CCDC83, GJA4, SLC71A3P, TMSB15A, HTR7P1, SRR, P2RX7, PLIN3, IL1RAP, ABHD3, METTL2A, HTR1E, SFXN2, ZNF596, HSD17B7, CNIH1, IRAK4, HAT1, HSPA6, ZNF350, ASXL1, SSU72,
LRRK1, ACVR1, ANXA4, DYDC2, SEC31A, ARB2A, KDM2A, C9orf78, MPPE1, FAR1, PCNP, APH1B, RRM1, AASDHPPT, DGAT2, MIS18BP1, PHOSPHO2, LOC391322, HEPACAM2, SESN3, LOC285626, MAN2A2, TUBGCP3, NPM2, APBB2

Gene list: H3K9ac_Pancreatic Islets
